Organism: Homo sapiens
Source: miEAA, miRWalk GO mature

microRNAs (5):
hsa-miR-192-5p, hsa-miR-215-5p, hsa-miR-335-5p, hsa-miR-484, hsa-miR-92a-3p

microRNA set: GO0045179 apical cortex
